Cell type: Erythroid progenitor cell, Brain
Species: Mus musculus
Database: CellMarker 2.0
Cell Ontology: CL:0000038
Papers: Benchmarking atlas-level data integration in single-cell genomics. Nature methods 2021 (PMID 34949812)
Tissue: Brain
Condition: normal

Marker genes (1):
- Gata2 (GATA binding protein 2): experiment (PMID 34949812)
